Set: cpsf3
Organism: Homo sapiens
Source: Harmonizome dataset GeneRIF Biological Term Annotations
Set type: biological term
Association: gene-biological term associations from literature-supported statements describing functions of genes
Measurement: association by literature curation
cleavage and polyadenylation specific factor 3, 73kDa. This gene encodes a member of the metallo-beta-lactamase family. The encoded protein is a 73kDa subunit of the cleavage and polyadenylation specificity factor and functions as an endonuclease that recognizes the pre-mRNA 3'-cleavage site AAUAAA prior to polyadenylation. It also cleaves after the pre-mRNA sequence ACCCA during histone 3'-end pre-mRNA processing. [provided by RefSeq, Oct 2012] (NCBI Entrez Gene Database, 51692)

Genes (2):
CPSF3, SCARA3
